GO term: regulation of AMPA receptor activity
Species: Rattus norvegicus
Database: Gene Ontology annotations
Description: Any process that modulates the frequency, rate or extent of AMPA selective glutamate receptor activity.
Identifier: GO:2000311
Synonyms: regulation of alpha-amino-3-hydroxy-5-methyl-4-isoxazole propionate selective glutamate receptor activity
Parent terms: is a regulation of transmembrane transporter activity; is a regulation of neurotransmitter receptor activity
Child terms with annotated genes: positive regulation of AMPA receptor activity (1)
Aspect: biological process
Evidence codes: IDA direct assay; IMP mutant phenotype; ISS sequence or structural similarity

Genes annotated directly (25):
- Adrm1 (ADRM1 26S proteasome ubiquitin receptor): involved in, IDA PMID:37228199
- Cacng2 (calcium voltage-gated channel auxiliary subunit gamma 2): involved in, IDA PMID:17880894; IDA PMID:18817736; IDA PMID:19234459; IDA PMID:19265014
- Cacng3 (calcium voltage-gated channel auxiliary subunit gamma 3): involved in, IDA PMID:17880894; IDA PMID:19234459
- Cacng4 (calcium voltage-gated channel auxiliary subunit gamma 4): involved in, IDA PMID:17880894; IDA PMID:19234459
- Cacng5 (calcium voltage-gated channel auxiliary subunit gamma 5): involved in, IDA PMID:18817736; IDA PMID:19234459
- Cacng7 (calcium voltage-gated channel auxiliary subunit gamma 7): involved in, IDA PMID:18817736; IDA PMID:19234459; ISS
- Cacng8 (calcium voltage-gated channel auxiliary subunit gamma 8): involved in, IDA PMID:17880894; IDA PMID:19234459
- Cnih2 (cornichon family AMPA receptor auxiliary protein 2): involved in, IDA PMID:19265014; IDA PMID:20805473; IMP (occurs in AVA) PMID:24094107
- Cnih3 (cornichon family AMPA receptor auxiliary protein 3): involved in, IDA PMID:19265014
- Gsg1l (GSG1-like): acts upstream of or within, IDA PMID:22632720
- Mink1 (misshapen-like kinase 1): involved in, IMP PMID:21048137
- Prrt1 (proline-rich transmembrane protein 1): involved in, ISS
- Psmc1 (proteasome 26S subunit, ATPase 1): involved in, IDA PMID:37228199
- Psmc2 (proteasome 26S subunit, ATPase 2): involved in, IDA PMID:37228199
- Psmc3 (proteasome 26S subunit, ATPase 3): involved in, IDA PMID:37228199
- Psmc4 (proteasome 26S subunit, ATPase 4): involved in, IDA PMID:37228199
- Psmc5 (proteasome 26S subunit, ATPase 5): involved in, IDA PMID:37228199
- Psmc6 (proteasome 26S subunit, ATPase 6): involved in, IDA PMID:37228199
- Psmd1 (proteasome 26S subunit, non-ATPase 1): involved in, IDA PMID:37228199
- Psmd11 (proteasome 26S subunit, non-ATPase 11): involved in, IDA PMID:37228199
- Psmd13 (proteasome 26S subunit, non-ATPase 13): involved in, IDA PMID:37228199
- Psmd14 (proteasome 26S subunit, non-ATPase 14): involved in, IDA PMID:37228199
- Psmd2 (proteasome 26S subunit ubiquitin receptor, non-ATPase 2): involved in, IDA PMID:37228199
- Psmd7 (proteasome 26S subunit, non-ATPase 7): involved in, IDA PMID:37228199
- Psmd8 (proteasome 26S subunit, non-ATPase 8): involved in, IDA PMID:37228199

Complexes and other annotated entities (1):
- 19S proteasome regulatory complex: involved in, IDA PMID:37228199

Further genes annotated to more specific terms (1):
Arc
